# hyperglycemia

Organism: Drosophila melanogaster
Source: Alliance of Genome Resources disease annotations
Evidence codes: IEA electronic annotation

Abnormally high BLOOD GLUCOSE level.

Associated genes (42):
- Octbeta3R (Octopamine beta3 receptor): marker via orthology, IEA based on Adrb1 (Rno)
- AdipoR (Adiponectin receptor): marker via orthology, IEA based on Adipor1 (Rno)
- sima (similar): marker via orthology, IEA based on Epas1 (Rno)
- Hsp60D (Heat shock protein 60D): marker via orthology, IEA based on Hspd1 (Rno)
- srl (spargel): marker via orthology, IEA based on Ppargc1a (Rno)
- Cyt-c-d (Cytochrome c distal): implicated via orthology, IEA based on CYC1 (Sce)
- Mdh2 (Malate dehydrogenase 2): implicated via orthology, IEA based on mdh-2 (Cel)
- Cyp305a1 (Cytochrome P450 305a1): implicated via orthology, IEA based on CYP2C9 (Hsa)
- Hex-t2 (Hexokinase testis 2): implicated via orthology, IEA based on GLK1 (Sce)
- Sbf (SET domain binding factor): implicated via orthology, IEA based on Sbf1 (Rno)
- Sod1 (Superoxide dismutase 1): implicated via orthology, IEA based on SOD1 (Hsa)
- Ldh (Lactate dehydrogenase): marker via orthology, IEA based on Ldha (Rno)
- Gprk1 (G protein-coupled receptor kinase 1): implicated via orthology, IEA based on Grk2 (Rno)
- trol (terribly reduced optic lobes): marker via orthology, IEA based on HSPG2 (Hsa)
- Tsf2 (Transferrin 2): implicated via orthology, IEA based on TF (Hsa)
- inaC (inactivation no afterpotential C): implicated via orthology, IEA based on Prkcb (Rno)
- Gpxl (Glutathione peroxidase-like): implicated via orthology, IEA based on GPX1 (Hsa)
- Sod3 (Superoxide dismutase 3): implicated via orthology, IEA based on SOD1 (Hsa)
- Cbl (Cbl proto-oncogene): marker via orthology, IEA based on Cbl (Rno)
- Hsp60C (Heat shock protein 60C): marker via orthology, IEA based on Hspd1 (Rno)
- Hsp60A (Heat shock protein 60A): marker via orthology, IEA based on Hspd1 (Rno)
- ptc (patched): marker via orthology, IEA based on PTCH1 (Hsa)
- Cyp304a1 (Cytochrome P450 304a1): implicated via orthology, IEA based on CYP2C9 (Hsa)
- CG10748 (uncharacterized protein): implicated via orthology, IEA based on mdh-2 (Cel)
- PyK (Pyruvate kinase): marker via orthology, IEA based on Pklr (Rno)
- Hsp60B (Heat shock protein 60B): marker via orthology, IEA based on Hspd1 (Rno)
- Hex-A (Hexokinase A): implicated via orthology, IEA based on GLK1 (Sce)
- Cyp303a1 (Cytochrome P450 303a1): implicated via orthology, IEA based on CYP2C9 (Hsa)
- Octbeta2R (Octopamine beta2 receptor): marker via orthology, IEA based on Adrb1 (Rno)
- Sdc (Syndecan): marker via orthology, IEA based on SDC1 (Hsa)
- aPKC (atypical protein kinase C): implicated via orthology, IEA based on Prkcz (Rno)
- Akr1B (Aldo-keto reductase 1B): marker via orthology, IEA based on Akr1b1 (Rno)
- if (inflated): marker via orthology, IEA based on ITGAV (Hsa)
- ind (intermediate neuroblasts defective): implicated via orthology, IEA based on PDX1 (Hsa)
- 5-HT2B (5-hydroxytryptamine (serotonin) receptor 2B): implicated via orthology, IEA based on Htr2a (Rno)
- Pkc53E (Protein C kinase 53E): implicated via orthology, IEA based on Prkcb (Rno)
- Cyt-c-p (Cytochrome c proximal): implicated via orthology, IEA based on CYC1 (Sce)
- Cyp18a1 (Cytochrome P450 18a1): implicated via orthology, IEA based on CYP2C9 (Hsa)
- Grx5 (Glutaredoxin 5): implicated via orthology, IEA based on GLRX5 (Hsa)
- Dop1R1 (Dopamine 1-like receptor 1): marker via orthology, IEA based on Drd1 (Rno)
- CG10749 (uncharacterized protein): implicated via orthology, IEA based on mdh-2 (Cel)
- Zir (Zizimin-related): implicated via orthology, IEA based on Dock8 (Rno)

Further genes annotated to more specific terms (7):
Coq2, Fatp2, Fatp3, Prx3, tap, toy, wfs1

Identifier: DOID:4195
Synonyms: Hyperglycemias; Postprandial Hyperglycemia; Postprandial Hyperglycemias
Parent terms: is a glucose metabolism disease
Child terms with annotated genes: glucose intolerance (12)
